Set: typhoid fever
Species: Homo sapiens
Database: Harmonizome dataset DISEASES Text-mining Gene-Disease Association Evidence Scores
Description: A primary bacterial infectious disease that is a communicable systemic illness, has_material_basis_in Salmonella enterica subsp enterica serovar Typhi, which is transmitted_by ingestion of food or water contaminated with the feces of an infected person. The infection has_symptom fever, has_symptom diarrhea, has_symptom prostration, has_symptom headache, has_symptom splenomegaly, has_symptom liver enlargement, has_symptom eruption of rose-colored spots, and has_symptom leukopenia. (Human Disease Ontology, DOID_13258)
Set type: disease
Association: gene-disease associations from automated text-mining of biomedical literature
Measurement: association by text-mining

Genes (142):
GALE H1-3 CD79A HTRA1 STX12 SERPINA2 TLR5 COX8A GHITM HDAC11 SUMF2 DPT LTB SIVA1 CFP CD4 SLC11A1 ARHGEF26 KLHL12 ME3 OR13F1 HLA-E ADA G6PD RAB29
MARCHF8 RAB32 IL6 MCFD2 ODF1 SALL1 POMC ALPG ALPP ALPL TNF HP HPR TLR4 ABCD4 SAT1 ALB LYZ TES DEFA3 PSD SLC7A4 S100A9 THAP3 C11orf40
KLKB1 SEMA6A PACRG HSPD1 H1-1 WASH7P WASHC1 PLA2G6 WASH6P ARL6IP5 BATF2 ABO TUBGCP4 NONO TENM1 CRP ANGPTL6 CFTR USP18 PHB1 NCF2 IL1B TAS1R1 A1BG AFF2
ABCC5 F12 LAD1 KNG1 SERPINA4 HLA-B KMO DNM1 NLRC4 LITAF ITGA4 UST TADA1 PRKCA AGAP3 HSD17B10 HOPX ACAP3 TAPBP DLD TMPO CAT DUT SEPTIN2 FYN
F2 SELL ABCA7 IL33R MUC5B BCKDHB MICA PFKM INTS11 BCO1 OR6B2 GOT1 YME1L1 GRHL1 LTBR HHAT CYGB KLK8 FBLIM1 PPARGC1B CD27 STAB2 CSN1S1 LRP5 ITLN1
ZNF77 ARPP21 GOT2 ANXA4 LST1 FLCN CLEC3B SERPING1 IL12B FPR1 LHCGR TFF2 APOA4 CDIPT FICD CCR7 CD59
